microRNA set: EIF2D
Species: Homo sapiens
Database: miEAA, NPInter mature

microRNAs (9):
hsa-miR-130a-3p, hsa-miR-204-3p, hsa-miR-211-3p, hsa-miR-216a-3p, hsa-miR-221-3p, hsa-miR-223-3p, hsa-miR-433-3p, hsa-miR-760, hsa-miR-877-3p
